# TG(18:2(9Z,12Z)/20:2n6/18:3(6Z,9Z,12Z))

Organism: Homo sapiens
Source: Harmonizome dataset HMDB Metabolites of Enzymes
Set type: metabolite
Association: protein-metabolite associations by manual literature curation
Measurement: association by literature curation

Genes (34):
SLC27A1 LIPF LIPC CEL MTTP CD36 CETP LIPE APOA5 MOGAT3 CES1 MGLL DGAT2 MOGAT1 CPT1B CPT1A APOE PNLIP PNPLA3 APOA1 PLB1 MOGAT2 P4HB PNLIPRP2 LIPG
LIPA APOB DGAT1 LPL APOC3 CPT2 APOA4 PNPLA4 PNLIPRP1

Link: http://www.hmdb.ca/metabolites/HMDB52652
